# carotid artery disease

Organism: Homo sapiens
Source: Rat Genome Database disease ontology annotations
Evidence codes: EXP inferred from experiment; IAGP association of genotype and phenotype; IDA direct assay; IEA electronic annotation; IEP expression pattern; ISO sequence orthology

Pathological conditions involving the CAROTID ARTERIES, including the common, internal, and external carotid arteries. ATHEROSCLEROSIS and TRAUMA are relatively frequent causes of carotid artery pathology.

Genes annotated directly (52):
- ACE (angiotensin I converting enzyme): IEA from GAD PMID:15118671
- AGER (advanced glycosylation end-product specific receptor): IEP PMID:21906738; ISO PMID:21813211
- AGT (angiotensinogen): EXP from CTD PMID:12911327 | susceptibility, IAGP PMID:17220293
- AGTR1 (angiotensin II receptor type 1): susceptibility, IAGP PMID:16519598
- APOE (apolipoprotein E): EXP from CTD PMID:18022660; IEA from GAD PMID:15118671
- B2M (beta-2-microglobulin): disease progression, IEP PMID:21546482
- CCL2 (C-C motif chemokine ligand 2): EXP from CTD PMID:18022660
- CD14 (CD14 molecule): IAGP PMID:16873708 | susceptibility, IAGP PMID:15640605
- CD163 (CD163 molecule): EXP from CTD PMID:17095719
- CD40LG (CD40 ligand): IEP PMID:16752185 | disease progression, IEP PMID:15817881
- CD63 (CD63 molecule): disease progression, IEP PMID:15817881
- CETP (cholesteryl ester transfer protein): IAGP PMID:10619997
- CTSS (cathepsin S): IEP PMID:9691094
- FASLG (Fas ligand): EXP from CTD PMID:15063428
- FGB (fibrinogen beta chain): IAGP PMID:9514419
- GNB3 (G protein subunit beta 3): IAGP PMID:12624279
- GSTP1 (glutathione S-transferase pi 1): EXP from CTD PMID:16973168 | susceptibility, IAGP PMID:16973168
- HGF (hepatocyte growth factor): IEP PMID:16759302
- HMOX1 (heme oxygenase 1): EXP from CTD PMID:17095719
- HSPD1 (heat shock protein family D (Hsp60) member 1): IEP PMID:16579988
- HSPG2 (heparan sulfate proteoglycan 2): IEP PMID:16620836
- IGF1 (insulin like growth factor 1): IEP PMID:16181175
- IL10 (interleukin 10): IEP PMID:16801669
- LTA (lymphotoxin alpha): susceptibility, IAGP PMID:17065682
- LTB4R (leukotriene B4 receptor): ISO PMID:16293697
- LUM (lumican): IDA PMID:15970583
- MMP1 (matrix metallopeptidase 1): severity, IDA PMID:15073384
- MMP2 (matrix metallopeptidase 2): IDA PMID:16339461
- MMP8 (matrix metallopeptidase 8): IDA PMID:16339461
- MMP9 (matrix metallopeptidase 9): IDA PMID:16339461
- MRAS (muscle RAS oncogene homolog): EXP from CTD PMID:19198612
- NAMPT (nicotinamide phosphoribosyltransferase): IEP PMID:17283255
- PAPPA (pappalysin 1): IEP PMID:12524241
- PGF (placental growth factor): severity, IEP PMID:17157858
- PLA2G7 (phospholipase A2 group VII): severity, IEP PMID:22499993
- PLAU (plasminogen activator, urokinase): EXP from CTD PMID:10512912
- PODXL (podocalyxin like): EXP from CTD PMID:22016802
- PPARG (peroxisome proliferator activated receptor gamma): IAGP PMID:15284449
- PRL (prolactin): susceptibility, IAGP PMID:17626900
- PTGDS (prostaglandin D2 synthase): susceptibility, IAGP PMID:15325247
- SELPLG (selectin P ligand): IAGP PMID:22307784
- SOD2 (superoxide dismutase 2): IAGP PMID:12732398
- SREBF2 (sterol regulatory element binding transcription factor 2): IDA PMID:12801623
- TGFB1 (transforming growth factor beta 1): IEP PMID:17119348
- TLR4 (toll like receptor 4): IAGP PMID:15258789
- TNFRSF11B (TNF receptor superfamily member 11b): disease progression, IEP PMID:15117849
- TP53 (tumor protein p53): EXP from CTD PMID:16973168
- UCP2 (uncoupling protein 2): IAGP PMID:15604415
- UTS2 (urotensin 2): IEP PMID:18338983
- VCAM1 (vascular cell adhesion molecule 1): IEP PMID:19717975
- VWF (von Willebrand factor): IEP PMID:20439183
- XDH (xanthine dehydrogenase): IAGP PMID:18712049

Shown not to apply (1):
- HFE (homeostatic iron regulator): no association, IAGP PMID:16886838

Further genes annotated to more specific terms (110):
- ACTA2 (actin alpha 2, smooth muscle)
- ACVR1 (activin A receptor type 1)
- AGXT2 (alanine--glyoxylate aminotransferase 2)
- ALOX12 (arachidonate 12-lipoxygenase, 12S type)
- ANO1 (anoctamin 1)
- CARMN (cardiac mesoderm enhancer-associated non-coding RNA)
- CBL (Cbl proto-oncogene)
- CCN1 (cellular communication network factor 1)
- CCN2 (cellular communication network factor 2)
- CCNA2 (cyclin A2)
- CFLAR (CASP8 and FADD like apoptosis regulator)
- CLEC11A (C-type lectin domain containing 11A)
- CNP (2',3'-cyclic nucleotide 3' phosphodiesterase)
- CSF1R (colony stimulating factor 1 receptor)
- CSF3 (colony stimulating factor 3)
- CXCL9 (C-X-C motif chemokine ligand 9)
- DAB2IP (DAB2 interacting protein)
- DUSP1 (dual specificity phosphatase 1)
- ENG (endoglin)
- F2 (coagulation factor II, thrombin)
- F3 (coagulation factor III, tissue factor)
- FABP2 (fatty acid binding protein 2)
- FGF21 (fibroblast growth factor 21)
- FOXO3 (forkhead box O3)
- FTO (FTO alpha-ketoglutarate dependent dioxygenase)
- GC (GC vitamin D binding protein)
- GLUL (glutamate-ammonia ligase)
- GP1BB (glycoprotein Ib platelet subunit beta)
- GP6 (glycoprotein VI platelet)
- GPX1 (glutathione peroxidase 1)
- GPX3 (glutathione peroxidase 3)
- GUCY1A1 (guanylate cyclase 1 soluble subunit alpha 1)
- H19 (H19 imprinted maternally expressed transcript)
- HDAC4 (histone deacetylase 4)
- HEY1 (hes related family bHLH transcription factor with YRPW motif 1)
- HEY2 (hes related family bHLH transcription factor with YRPW motif 2)
- HEYL (hes related family bHLH transcription factor with YRPW motif like)
- HLA-A (major histocompatibility complex, class I, A)
- HP (haptoglobin)
- HRG (histidine rich glycoprotein)
- HSPA1B (heat shock protein family A (Hsp70) member 1B)
- ICAM1 (intercellular adhesion molecule 1)
- IFNB1 (interferon beta 1)
- IGF1R (insulin like growth factor 1 receptor)
- IL18 (interleukin 18)
- IL1RN (interleukin 1 receptor antagonist)
- IL4 (interleukin 4)
- ITGA2B (integrin subunit alpha 2b)
- ITGAV (integrin subunit alpha V)
- ITGB3 (integrin subunit beta 3)
- ITLN1 (intelectin 1)
- JAG1 (jagged canonical Notch ligand 1)
- KLF4 (KLF transcription factor 4)
- KLKB1 (kallikrein B1)
- KMT2D (lysine methyltransferase 2D)
- LPA (lipoprotein(a))
- MAP3K5 (mitogen-activated protein kinase kinase kinase 5)
- MFN2 (mitofusin 2)
- MIR145 (microRNA 145)
- MIR223 (microRNA 223)
- MMP14 (matrix metallopeptidase 14)
- MMP3 (matrix metallopeptidase 3)
- MT2A (metallothionein 2A)
- MTHFR (methylenetetrahydrofolate reductase)
- MYC (MYC proto-oncogene, bHLH transcription factor)
- MYH9 (myosin heavy chain 9)
- NONO (non-POU domain containing octamer binding)
- NOS3 (nitric oxide synthase 3)
- NOTCH1 (notch receptor 1)
- NOTCH2 (notch receptor 2)
- NOTCH3 (notch receptor 3)
- NR1H3 (nuclear receptor subfamily 1 group H member 3)
- PARP1 (poly(ADP-ribose) polymerase 1)
- PCNA (proliferating cell nuclear antigen)
- PCSK5 (proprotein convertase subtilisin/kexin type 5)
- PDGFD (platelet derived growth factor D)
- PHACTR1 (phosphatase and actin regulator 1)
- PKD2 (polycystin 2, transient receptor potential cation channel)
- PKHD1 (PKHD1 ciliary IPT domain containing fibrocystin/polyductin)
- PLAT (plasminogen activator, tissue type)
- PLEKHO2 (pleckstrin homology domain containing O2)
- POSTN (periostin)
- PPARGC1A (PPARG coactivator 1 alpha)
- PROCR (protein C receptor)
- PTGIS (prostaglandin I2 synthase)
- PTPN1 (protein tyrosine phosphatase non-receptor type 1)
- PTPN11 (protein tyrosine phosphatase non-receptor type 11)
- RANGAP1 (Ran GTPase activating protein 1)
- RBP4 (retinol binding protein 4)
- RNF213 (ring finger protein 213)
- ROBO1 (roundabout guidance receptor 1)
- SCGB1A1 (secretoglobin family 1A member 1)
- SERPIND1 (serpin family D member 1)
- SERPINE1 (serpin family E member 1)
- SERPINF1 (serpin family F member 1)
- SIRT1 (sirtuin 1)
- SLIT2 (slit guidance ligand 2)
- SMAD3 (SMAD family member 3)
- SP1 (Sp1 transcription factor)
- SPON2 (spondin 2)
- SPP1 (secreted phosphoprotein 1)
- STXBP2 (syntaxin binding protein 2)
- TAGLN (transgelin)
- TFPI2 (tissue factor pathway inhibitor 2)
- TGFB3 (transforming growth factor beta 3)
- TGFBR1 (transforming growth factor beta receptor 1)
- TGFBR2 (transforming growth factor beta receptor 2)
- THBD (thrombomodulin)
- TIMP2 (TIMP metallopeptidase inhibitor 2)
- TLR2 (toll like receptor 2)

Identifier: DOID:3407
Synonyms: Carotid Arterial Disease; Carotid Arterial Diseases; carotid artery diseases; Carotid Artery Disorder; Carotid Artery Disorders; Carotid Atherosclerotic Disease
Parent terms: is a artery disease; is a cerebrovascular disease
Child terms with annotated genes: carotid stenosis (44); Moyamoya disease (10); carotid artery thrombosis (10); carotid artery occlusion (1); Carotid Artery Injuries (71)
